Cell type: Ln-normalised top marker genes, Embryonic stem cells
Species: Homo sapiens
Database: singleCellBase
Papers: Multi-layered Spatial Transcriptomics Identify Secretory Factors Promoting Human Hematopoietic Stem Cell Development
Tissue: Embryonic stem cells

Markers, PMID 32946788 (16):
ACTA2 CYP26A1 DLL4 EMX2 FGF23 GATA4 HEY2 JAG1 NANOS3 NCOA7 PERP POU5F1 PTH SPRR2F STMN2 TH
